ATAD3A (Homo sapiens): relations recorded in curated interaction databases

ATAD3A interacts with AARS2 (BioGRID) [PMID 34079125]; AATK (IntAct/BioGRID) [PMID 25852190, 35384245]; ABCB7 (IntAct) [PMID 22453275]; ACAD9 (DIP/BioGRID) [PMID 21525932, 32877691]; ACE2 (BioGRID) [PMID 36057605]; ACTC1 (BioGRID) [PMID 30890647]; AFG2A (BioGRID) [PMID 26472760]; AFG3L2 (IntAct) [PMID 22453275]; AIFM1 (IntAct/BioGRID) [PMID 29568061, 34079125]; AKAP1 (BioGRID) [PMID 34079125]; AMBRA1 (BioGRID) [PMID 34798798]; ANKRD55 (BioGRID) [PMID 31620119]; APOO (BioGRID) [PMID 32877691]; ARHGAP24 (BioGRID) [PMID 36168627]; ARL2 (IntAct) [PMID 22453275]; ASXL1 (BioGRID) [PMID 32683582, 36180891]; ATAD3B (IntAct) [PMID 22453275, 22664726]; ATP5F1A (DIP) [PMID 21525932]; ATP5MG (BioGRID) [PMID 26344197]; ATP5MK (IntAct) [PMID 22453275]; AURKB (BioGRID) [PMID 31586073]; BAD (IntAct/BioGRID) [PMID 31980649]; BIRC3 (BioGRID) [PMID 30948266]; BMI1 (IntAct) [PMID 34316702]; BRAF (IntAct/BioGRID) [PMID 31980649].
ATAD3A interacts with BRD7 (BioGRID) [PMID 30940648]; BRF2 (IntAct/BioGRID) [PMID 17353931]; BTF3 (BioGRID) [PMID 33644029]; C15orf48 (BioGRID) [PMID 27499296]; C1QBP (BioGRID) [PMID 32877691]; CALR3 (BioGRID) [PMID 31056421]; CCDC8 (BioGRID) [PMID 24711643]; CCDC90B (BioGRID) [PMID 32877691]; CCNF (BioGRID) [PMID 33729478, 36114006]; CCNT1 (BioGRID) [PMID 27684187]; CD274 (BioGRID) [PMID 36376293]; CDC42 (BioGRID) [PMID 31871319]; CDK5RAP1 (IntAct) [PMID 22453275]; CDK9 (BioGRID) [PMID 26209609]; CEP57 (BioGRID) [PMID 23443559]; CFH (BioGRID) [PMID 34943047]; CFTR (IntAct/BioGRID) [PMID 17110338, 26618866, 36012204]; CHD3 (BioGRID) [PMID 28977666]; CHD4 (BioGRID) [PMID 28977666]; CHMP4C (BioGRID) [PMID 31586073]; CLEC4D (BioGRID) [PMID 34709727]; CLUAP1 (BioGRID) [PMID 29615496]; COA1 (IntAct) [PMID 22453275]; COA3 (IntAct) [PMID 26358295]; COIL (BioGRID) [PMID 34079125].
ATAD3A interacts with COPB1 (BioGRID) [PMID 26344197]; COQ2 (IntAct/BioGRID) [PMID 29128334]; COQ8A (IntAct) [PMID 22453275]; COQ8B (IntAct) [PMID 22453275]; COQ9 (BioGRID) [PMID 27499296]; COX15 (IntAct/BioGRID) [PMID 29128334, 32877691]; COX4I1 (BioGRID) [PMID 34079125]; COX8A (BioGRID) [PMID 34079125]; CPEB1 (IntAct/BioGRID) [PMID 35140242]; CS (BioGRID) [PMID 32877691, 34079125]; CSNK1A1 (BioGRID) [PMID 27684187]; CSNK2A2 (BioGRID) [PMID 35271311]; CTNNB1 (BioGRID) [PMID 27684187]; CUL1 (IntAct/BioGRID) [PMID 21145461]; CUL3 (IntAct/BioGRID) [PMID 21145461, 35563538]; CUL7 (BioGRID) [PMID 24711643]; CUL9 (BioGRID) [PMID 31343991]; CYC1 (BioGRID) [PMID 26344197]; CYLD (BioGRID) [PMID 27591049, 31067453]; DAP3 (IntAct) [PMID 22453275]; DCPS (BioGRID) [PMID 29478914]; DDR2 (IntAct/BioGRID) [PMID 35384245]; DDRGK1 (BioGRID) [PMID 32807901]; DDX28 (IntAct) [PMID 22453275]; DDX39B (BioGRID) [PMID 27684187].
ATAD3A interacts with DHODH (IntAct) [PMID 22453275]; DIABLO (BioGRID) [PMID 32877691]; DLST (IntAct/BioGRID) [PMID 29128334]; DNAJA3 (IntAct) [PMID 22453275]; DNAJC11 (IntAct) [PMID 22453275]; DNAJC15 (BioGRID) [PMID 33957083]; DNAJC30 (BioGRID) [PMID 33957083]; DNAJC4 (BioGRID) [PMID 33957083]; DNM1L (IntAct) [PMID 30914652]; DOT1L (BioGRID) [PMID 35850772]; DPP4 (BioGRID) [PMID 34709727]; DVL2 (BioGRID) [PMID 31340145, 36398662]; E2F3 (IntAct) [PMID 22157815]; ECT2 (BioGRID) [PMID 31586073]; EFTUD2 (BioGRID) [PMID 28515276]; EGLN3 (BioGRID) [PMID 26972000]; EPB41L3 (IntAct/BioGRID) [PMID 24366813]; ERAL1 (IntAct) [PMID 22453275]; ERBB2 (IntAct/BioGRID) [PMID 24189400, 35384245]; ESR1 (IntAct/BioGRID) [PMID 21182205, 33731348]; ESRRB (BioGRID) [PMID 24189400]; EXD2 (BioGRID) [PMID 32877691]; FAM210A (IntAct) [PMID 22453275]; FANCD2 (BioGRID) [PMID 31180492]; FASTKD2 (IntAct) [PMID 22453275].
ATAD3A interacts with FASTKD5 (BioGRID) [PMID 32877691]; FBXO25 (BioGRID) [PMID 20473970]; FBXO32 (BioGRID) [PMID 33462405]; FBXO6 (BioGRID) [PMID 22268729]; FBXO7 (BioGRID) [PMID 27503909]; FBXW8 (BioGRID) [PMID 31343991]; FGFR2 (IntAct/BioGRID) [PMID 35384245]; FGR (IntAct/BioGRID) [PMID 31980649]; FHIP2A (IntAct) [PMID 34882091]; FHIP2B (IntAct) [PMID 34882091]; FMNL1 (BioGRID) [PMID 23182705]; FMR1 (IntAct) [PMID 32525608]; FN1 (BioGRID) [PMID 19738201]; G3BP1 (IntAct/BioGRID) [PMID 26777405, 34901782]; G3BP2 (IntAct) [PMID 34901782]; GABRA1 (BioGRID) [PMID 36030824]; GADD45GIP1 (IntAct) [PMID 22453275]; GAN (BioGRID) [PMID 26460568]; GATA4 (BioGRID) [PMID 35182466]; GLDC (BioGRID) [PMID 34244482]; GLUD1 (IntAct) [PMID 22453275]; GPAM (IntAct) [PMID 22453275]; GRB2 (IntAct) [PMID 12577067]; GRWD1 (BioGRID) [PMID 29991511]; GTPBP10 (IntAct) [PMID 22453275].
ATAD3A interacts with GUF1 (IntAct) [PMID 22453275]; H4C1 (BioGRID) [PMID 30804502]; H4C11 (BioGRID) [PMID 30804502]; H4C12 (BioGRID) [PMID 30804502]; H4C13 (BioGRID) [PMID 30804502]; H4C14 (BioGRID) [PMID 30804502]; H4C15 (BioGRID) [PMID 30804502]; H4C16 (BioGRID) [PMID 30804502]; H4C2 (BioGRID) [PMID 30804502]; H4C3 (BioGRID) [PMID 30804502]; H4C4 (BioGRID) [PMID 30804502]; H4C5 (BioGRID) [PMID 30804502]; H4C6 (BioGRID) [PMID 30804502]; H4C8 (BioGRID) [PMID 30804502]; H4C9 (BioGRID) [PMID 30804502]; HADHA (IntAct) [PMID 22453275]; HADHB (IntAct) [PMID 22453275]; HDAC6 (IntAct/BioGRID) [PMID 26496610, 35676659]; HDGF (IntAct/BioGRID) [PMID 21907836]; HECTD1 (BioGRID) [PMID 33711283]; HEXIM1 (BioGRID) [PMID 29845934]; HIF1A (BioGRID) [PMID 27320910]; HIF1AN (IntAct/BioGRID) [PMID 26972000]; HIGD1A (IntAct) [PMID 22453275]; HINT2 (BioGRID) [PMID 32877691].
ATAD3A interacts with HNRNPH1 (BioGRID) [PMID 26760575]; HNRNPL (BioGRID) [PMID 28611215]; HSCB (BioGRID) [PMID 33957083]; HSPA1A (BioGRID) [PMID 32687490]; HSPA1B (BioGRID) [PMID 32687490]; HSPA7 (BioGRID) [PMID 32687490]; HSPA8 (BioGRID) [PMID 27684187, 32687490]; HSPD1 (IntAct/DIP) [PMID 21525932, 22664726]; HTRA2 (IntAct/BioGRID) [PMID 31617661]; IARS2 (IntAct) [PMID 22453275]; ILK (IntAct/BioGRID) [PMID 23455922]; IMMP1L (IntAct/BioGRID) [PMID 31617661]; IMMP2L (IntAct/BioGRID) [PMID 31617661]; INAVA (IntAct/BioGRID) [PMID 29420262]; ITGA4 (BioGRID) [PMID 22623428]; JUN (IntAct) [PMID 25609649]; KATNIP (IntAct) [PMID 26714646]; KCTD10 (BioGRID) [PMID 31280863]; KCTD12 (BioGRID) [PMID 28869606]; KIAA1549 (BioGRID) [PMID 31980649]; KIF14 (BioGRID) [PMID 31586073]; KIF20A (BioGRID) [PMID 31586073]; KIF23 (BioGRID) [PMID 31586073]; KLF15 (IntAct/BioGRID) [PMID 35140242]; KLF16 (IntAct/BioGRID) [PMID 35140242].
ATAD3A interacts with KLF4 (IntAct/BioGRID) [PMID 35140242]; KLF5 (IntAct/BioGRID) [PMID 35140242]; KLF8 (IntAct/BioGRID) [PMID 35140242]; L1TD1 (IntAct) [PMID 25702638]; L3MBTL1 (IntAct/BioGRID) [PMID 27705803]; LACTB (IntAct/BioGRID) [PMID 31617661]; LAMTOR1 (BioGRID) [PMID 34079125]; LARS1 (BioGRID) [PMID 27684187]; LATS1 (BioGRID) [PMID 35941108]; LETMD1 (IntAct) [PMID 22453275]; LGR4 (BioGRID) [PMID 24639526]; LIN28A (IntAct) [PMID 34816099]; LINC01554 (BioGRID) [PMID 30809309]; LMBR1L (BioGRID) [PMID 31073040]; LONP1 (BioGRID) [PMID 32877691]; LOXL2 (BioGRID) [PMID 31409639]; LRPPRC (IntAct) [PMID 22453275]; LRRK2 (IntAct) [PMID 31046837]; MAFB (BioGRID) [PMID 31822558]; MALSU1 (IntAct) [PMID 22453275]; MAP1B (BioGRID) [PMID 35777956]; MAP2K1 (IntAct/BioGRID) [PMID 31980649]; MAP3K5 (IntAct/BioGRID) [PMID 25852190]; MAPK6 (IntAct/BioGRID) [PMID 26972000]; MAPK7 (IntAct/BioGRID) [PMID 31980649].
ATAD3A interacts with MARCHF5 (BioGRID) [PMID 32877691]; MATR3 (BioGRID) [PMID 29511296]; MCM2 (BioGRID) [PMID 25963833]; MCU (BioGRID) [PMID 32877691]; MCUB (IntAct/BioGRID) [PMID 22453275, 32877691]; MDH2 (BioGRID) [PMID 32877691]; MEN1 (BioGRID) [PMID 35850772]; MEPCE (BioGRID) [PMID 29845934]; METTL17 (IntAct) [PMID 22453275]; MEX3C (BioGRID) [PMID 26471122]; MGAT2 (IntAct) [PMID 22453275]; MGST3 (IntAct) [PMID 22453275]; MKI67 (IntAct/BioGRID) [PMID 26949251]; MLH1 (BioGRID) [PMID 17148452]; MRPL1 (IntAct) [PMID 22453275]; MRPL11 (IntAct) [PMID 22453275]; MRPL12 (IntAct) [PMID 22453275]; MRPL13 (IntAct) [PMID 22453275]; MRPL14 (IntAct) [PMID 22453275]; MRPL15 (IntAct) [PMID 22453275]; MRPL16 (IntAct) [PMID 22453275]; MRPL17 (IntAct) [PMID 22453275]; MRPL18 (IntAct) [PMID 22453275]; MRPL2 (IntAct) [PMID 22453275]; MRPL20 (IntAct) [PMID 22453275].
ATAD3A interacts with MRPL21 (IntAct) [PMID 22453275]; MRPL22 (IntAct) [PMID 22453275]; MRPL23 (IntAct) [PMID 22453275]; MRPL24 (IntAct) [PMID 22453275]; MRPL27 (IntAct) [PMID 22453275]; MRPL28 (IntAct) [PMID 22453275]; MRPL3 (IntAct) [PMID 22453275]; MRPL32 (IntAct) [PMID 22453275]; MRPL33 (IntAct) [PMID 22453275]; MRPL34 (IntAct) [PMID 22453275]; MRPL35 (IntAct) [PMID 22453275]; MRPL37 (IntAct) [PMID 22453275]; MRPL38 (IntAct) [PMID 22453275]; MRPL39 (IntAct) [PMID 22453275]; MRPL4 (IntAct) [PMID 22453275]; MRPL40 (IntAct) [PMID 22453275]; MRPL41 (IntAct) [PMID 22453275]; MRPL42 (IntAct) [PMID 22453275]; MRPL43 (IntAct) [PMID 22453275]; MRPL44 (IntAct) [PMID 22453275]; MRPL45 (IntAct) [PMID 22453275]; MRPL46 (IntAct) [PMID 22453275]; MRPL47 (IntAct) [PMID 22453275]; MRPL48 (IntAct) [PMID 22453275]; MRPL49 (IntAct) [PMID 22453275].
ATAD3A interacts with MRPL50 (IntAct) [PMID 22453275]; MRPL51 (IntAct) [PMID 22453275]; MRPL53 (IntAct) [PMID 22453275]; MRPL55 (IntAct) [PMID 22453275]; MRPL57 (IntAct) [PMID 22453275]; MRPL58 (IntAct) [PMID 20186120, 22453275]; MRPL9 (IntAct) [PMID 22453275]; MRPS10 (IntAct) [PMID 22453275]; MRPS11 (IntAct) [PMID 22453275]; MRPS12 (IntAct) [PMID 22453275]; MRPS14 (IntAct) [PMID 22453275]; MRPS15 (IntAct) [PMID 22453275]; MRPS16 (IntAct) [PMID 22453275]; MRPS17 (IntAct) [PMID 22453275]; MRPS18A (IntAct) [PMID 22453275]; MRPS18B (IntAct) [PMID 22453275]; MRPS18C (IntAct) [PMID 22453275]; MRPS2 (IntAct) [PMID 22453275]; MRPS21 (IntAct) [PMID 22453275]; MRPS22 (IntAct) [PMID 22453275]; MRPS23 (IntAct) [PMID 22453275]; MRPS24 (IntAct) [PMID 22453275]; MRPS25 (IntAct) [PMID 22453275]; MRPS26 (IntAct) [PMID 22453275]; MRPS27 (IntAct) [PMID 22453275].
ATAD3A interacts with MRPS28 (IntAct) [PMID 22453275]; MRPS30 (IntAct) [PMID 22453275]; MRPS31 (IntAct) [PMID 22453275]; MRPS33 (IntAct) [PMID 22453275]; MRPS34 (IntAct) [PMID 22453275]; MRPS35 (IntAct) [PMID 22453275]; MRPS5 (IntAct) [PMID 22453275]; MRPS6 (IntAct) [PMID 22453275]; MRPS7 (IntAct) [PMID 22453275]; MRPS9 (IntAct) [PMID 22453275]; MRS2 (IntAct) [PMID 22453275]; MTCH1 (BioGRID) [PMID 32877691]; MTCH2 (BioGRID) [PMID 32877691]; MTERF3 (IntAct) [PMID 22453275]; MTF1 (BioGRID) [PMID 28416769]; MTG2 (IntAct) [PMID 22453275]; MTMR4 (BioGRID) [PMID 28675297]; MTNAP1 (BioGRID) [PMID 32877691]; MTRES1 (BioGRID) [PMID 32877691]; MYC (BioGRID) [PMID 29467282, 35013218]; MYCN (BioGRID) [PMID 35013218]; NCAPD3 (IntAct) [PMID 29028794]; NDUFA12 (IntAct) [PMID 22453275]; NDUFA4 (BioGRID) [PMID 27499296]; NDUFA6 (IntAct) [PMID 22453275].
ATAD3A interacts with NDUFA9 (IntAct) [PMID 22453275]; NDUFB10 (IntAct) [PMID 22453275]; NDUFB8 (BioGRID) [PMID 26344197]; NDUFS4 (BioGRID) [PMID 26344197]; NEURL4 (IntAct) [PMID 29426014]; NF2 (BioGRID) [PMID 26549023]; NFKB1 (IntAct/BioGRID) [PMID 25609649, 27609421]; NPC1 (BioGRID) [PMID 33144569]; NPRL2 (BioGRID) [PMID 27684187]; NR2C2 (BioGRID) [PMID 30463901]; NR3C1 (BioGRID) [PMID 34610959]; NTRK1 (BioGRID) [PMID 25921289]; NUBPL (IntAct) [PMID 22453275]; NUPR1 (BioGRID) [PMID 32780723]; OASL (IntAct/BioGRID) [PMID 30833792]; OBSL1 (BioGRID) [PMID 24711643]; OCIAD1 (BioGRID) [PMID 27499296, 32877691]; OGT (BioGRID) [PMID 32994395]; OMA1 (IntAct/BioGRID) [PMID 31617661]; OPA1 (BioGRID) [PMID 32877691]; PARL (IntAct/BioGRID) [PMID 31617661]; PDE2A (BioGRID) [PMID 33087821]; PDHA1 (IntAct/BioGRID) [PMID 29128334, 34079125]; PEX3 (BioGRID) [PMID 34079125]; PHB1 (IntAct/BioGRID) [PMID 22453275, 27025967].
ATAD3A interacts with PHB2 (IntAct/BioGRID) [PMID 22453275, 26344197, 34079125]; PHKG2 (IntAct/BioGRID) [PMID 23455922]; PIK3R1 (BioGRID) [PMID 26839216]; PINK1 (BioGRID) [PMID 31300519]; PLEKHA4 (BioGRID) [PMID 31091453]; PMPCA (BioGRID) [PMID 32877691]; PMS2 (BioGRID) [PMID 17148452]; POC5 (IntAct/BioGRID) [PMID 26638075]; POLRMT (IntAct) [PMID 22453275]; PPEF1 (IntAct/BioGRID) [PMID 28330616]; PPP1CA (IntAct/BioGRID) [PMID 28330616]; PPP1CC (IntAct/BioGRID) [PMID 28330616]; PPP1R15A (IntAct) [PMID 29109149]; PPP2R2C (IntAct/BioGRID) [PMID 28330616]; PPP2R2D (IntAct/BioGRID) [PMID 28330616]; PPP4C (BioGRID) [PMID 19156129]; PRDM16 (BioGRID) [PMID 30462309]; PRKN (BioGRID) [PMID 24244333, 35509820]; PRORP (IntAct) [PMID 22453275]; PRPF40A (BioGRID) [PMID 16055720]; PSMD6 (IntAct) [PMID 17353931]; PSME1 (BioGRID) [PMID 33961781]; PTCD3 (IntAct) [PMID 22453275]; PTCHD1 (IntAct) [PMID 36769003]; PTK6 (IntAct/BioGRID) [PMID 31980649].
ATAD3A interacts with PTP4A3 (IntAct/BioGRID) [PMID 17353931]; PTPMT1 (BioGRID) [PMID 27499296]; PTPRM (BioGRID) [PMID 28675297]; PTPRR (IntAct/BioGRID) [PMID 31980649]; PXMP2 (BioGRID) [PMID 34079125]; RAB5IF (IntAct/BioGRID) [PMID 17353931]; RAC1 (BioGRID) [PMID 31871319]; RAF1 (IntAct/BioGRID) [PMID 31980649]; RANBP9 (BioGRID) [PMID 35833506]; RECQL4 (BioGRID) [PMID 29229926]; RHOA (IntAct/BioGRID) [PMID 31871319, 31980649]; RHOB (BioGRID) [PMID 31871319]; RHOF (BioGRID) [PMID 31871319]; RHOG (BioGRID) [PMID 31871319]; RHOH (BioGRID) [PMID 31871319]; RHOJ (BioGRID) [PMID 31871319]; RIPK3 (IntAct) [PMID 14743216]; RIPK4 (IntAct/BioGRID) [PMID 26972000]; RNF113A (BioGRID) [PMID 35819319]; RNF2 (BioGRID) [PMID 24457600]; RNF31 (BioGRID) [PMID 27545878]; RNF43 (BioGRID) [PMID 35676246]; RPN1 (BioGRID) [PMID 26344197, 34079125]; RPN2 (BioGRID) [PMID 34079125]; RPUSD4 (IntAct) [PMID 22453275].
ATAD3A interacts with RRP1B (IntAct) [PMID 20926688]; RUFY1 (BioGRID) [PMID 36282215]; S100B (BioGRID) [PMID 33961781]; SEC63 (BioGRID) [PMID 33957083]; SETD9 (IntAct) [PMID 22453275]; SFXN1 (BioGRID) [PMID 34079125]; SH3KBP1 (BioGRID) [PMID 19531213]; SIRT7 (BioGRID) [PMID 22586326]; SLC15A3 (IntAct/BioGRID) [PMID 30833792]; SLC25A1 (IntAct) [PMID 22453275]; SLC25A11 (IntAct) [PMID 22453275]; SLC25A12 (BioGRID) [PMID 32877691]; SLC25A19 (IntAct) [PMID 22453275]; SLC25A3 (BioGRID) [PMID 26344197]; SLC25A33 (IntAct) [PMID 22453275]; SLC25A46 (BioGRID) [PMID 32877691]; SLC25A5 (IntAct/DIP) [PMID 21525932, 22453275]; SLC25A51 (BioGRID) [PMID 32877691]; SLC25A6 (IntAct) [PMID 22453275]; SNAI1 (BioGRID) [PMID 29331416]; SOAT1 (IntAct/BioGRID) [PMID 29128334]; SOCS1 (IntAct/BioGRID) [PMID 31980649]; SOX15 (IntAct/BioGRID) [PMID 35140242]; SOX2 (IntAct/BioGRID) [PMID 34732716, 35140242]; SOX5 (IntAct/BioGRID) [PMID 35140242].
ATAD3A interacts with SOX6 (IntAct/BioGRID) [PMID 35140242]; SP1 (IntAct/BioGRID) [PMID 35140242]; SP7 (IntAct/BioGRID) [PMID 35140242]; SPRTN (BioGRID) [PMID 33567341]; SPTLC1 (IntAct) [PMID 22453275]; SPTLC2 (IntAct) [PMID 22453275]; SQSTM1 (BioGRID) [PMID 30581152]; SRGAP2 (BioGRID) [PMID 19041431]; SSBP1 (IntAct) [PMID 22453275]; SSR1 (BioGRID) [PMID 26344197]; STARD9 (IntAct) [PMID 22453275]; STAT3 (IntAct) [PMID 34547241]; STAU1 (BioGRID) [PMID 30948266]; STIP1 (BioGRID) [PMID 33239621]; SURF1 (BioGRID) [PMID 32877691]; SUZ12 (BioGRID) [PMID 24457600]; TECR (IntAct) [PMID 22453275]; TFAM (IntAct) [PMID 22453275]; TFCP2 (BioGRID) [PMID 31501420]; TIPARP (BioGRID) [PMID 35439318]; TLX2 (IntAct/BioGRID) [PMID 35140242]; TLX3 (IntAct/BioGRID) [PMID 35140242]; TMEM126A (IntAct) [PMID 22453275]; TMEM223 (IntAct) [PMID 22453275]; TMEM70 (BioGRID) [PMID 32877691].
ATAD3A interacts with TMPO (BioGRID) [PMID 28902428]; TNFRSF1A (IntAct) [PMID 14743216]; TNFRSF1B (IntAct) [PMID 14743216]; TNIP2 (BioGRID) [PMID 27609421]; TOP3B (BioGRID) [PMID 34709727]; TP53 (IntAct) [PMID 22653443]; TRADD (IntAct) [PMID 14743216]; TRAP1 (BioGRID) [PMID 34079125]; TRIM24 (BioGRID) [PMID 35803934]; TRIM25 (BioGRID) [PMID 29117863]; TRIM67 (BioGRID) [PMID 36215168]; TRUB2 (IntAct) [PMID 22453275]; TSFM (BioGRID) [PMID 32877691]; TUBA1C (IntAct/BioGRID) [PMID 26496610]; TUBGCP2 (BioGRID) [PMID 23443559]; TUFM (IntAct/BioGRID) [PMID 22453275, 32877691]; TXNIP (BioGRID) [PMID 29378950]; UBC (BioGRID) [PMID 33141564]; UBE2A (BioGRID) [PMID 28031328]; UFL1 (BioGRID) [PMID 32807901]; UNC93B1 (IntAct/BioGRID) [PMID 30833792]; UQCRC2 (BioGRID) [PMID 26344197]; USP14 (BioGRID) [PMID 30425250]; VCAM1 (IntAct/BioGRID) [PMID 19738201, 22623428]; VCP (BioGRID) [PMID 26344197, 29599191].
ATAD3A interacts with VDAC1 (IntAct/BioGRID) [PMID 29128334]; VIRMA (BioGRID) [PMID 29507755]; WDR5 (BioGRID) [PMID 33022573]; WEE2-AS1 (BioGRID) [PMID 36123327]; WWC1 (IntAct/BioGRID) [PMID 24366813]; WWOX (BioGRID) [PMID 24550385, 30619736]; WWP2 (BioGRID) [PMID 31048545]; YAP1 (BioGRID) [PMID 25796446, 31501420]; YME1L1 (IntAct) [PMID 22453275]; ZC3H18 (BioGRID) [PMID 29298432]; ZFP36L1 (IntAct) [PMID 36931259]; ZFYVE21 (BioGRID) [PMID 20890123]; ZNF746 (BioGRID) [PMID 25315684]; ZRANB1 (BioGRID) [PMID 35944360].